FLT3-IN-6
Homo sapiens, Probes & Drugs

Targets (9):
- CSF1R (colony stimulating factor 1 receptor): biochemical pActivity 6.61
- NTRK2 (neurotrophic receptor tyrosine kinase 2): biochemical pActivity 6.09
- LCK (LCK proto-oncogene, Src family tyrosine kinase): biochemical pActivity 6.07
- BTK (Bruton tyrosine kinase): biochemical pActivity 6.79
- KIT (KIT proto-oncogene, receptor tyrosine kinase): biochemical pActivity 6.21
- FLT3 (fms related receptor tyrosine kinase 3): biochemical pActivity 7.75
- ABL1 (ABL proto-oncogene 1, non-receptor tyrosine kinase): biochemical pActivity 5.87
- NTRK1 (neurotrophic receptor tyrosine kinase 1): biochemical pActivity 6.36
- NTRK3 (neurotrophic receptor tyrosine kinase 3): biochemical pActivity 7.48
